PLOD3 (Homo sapiens): relations recorded in MSigDB transcription factor motif sets

PLOD3 has its expression controlled by EGR1; EGR4; GABPB1; NRF1.